Organism: Saccharomyces cerevisiae S288C
Source: Saccharomyces Genome Database phenotype annotations

Genes whose perturbation gives this phenotype (2):
- CRD1 (cardiolipin synthase): null, classical genetics PMID:17702459
- SOD2 (superoxide dismutase SOD2): null, systematic mutation set PMID:23605494

Phenotype: resistance to chemicals: decreased (mucidin)
Parent terms: is a resistance to chemicals: decreased
